neuronal ceroid lipofuscinosis 3
Xenopus tropicalis, Alliance of Genome Resources disease annotations

A neuronal ceroid lipofuscinosis that is characterized by juvenile-onset of progressive dementia, seizures, and progressive visual failure and an ultrastructural pattern of lipopigment with a 'fingerprint' profile and has material basis in homozygous or compound heterozygous mutation in the CLN3 gene on chromosome 16p11.

Identifier: DOID:0110731
Synonyms: Batten disease; Batten Spielmeyer Vogt disease; CLN3; CLN3-RELATED DISORDER; CLN3-related neuronal ceroid lipofuscinoses; CLN3-related neuronal ceroid lipofuscinosis
Parent terms: is a autosomal recessive disease; is a neuronal ceroid lipofuscinosis
Evidence codes: IEA electronic annotation

Associated genes (5):
- clcn6 (chloride channel, voltage-sensitive 6): implicated via orthology, IEA based on Clcn6 (Mmu)
- ppt1 (palmitoyl-protein thioesterase 1): implicated via orthology, IEA based on Ppt1 (Mmu)
- clcn3 (chloride channel, voltage-sensitive 3): implicated via orthology, IEA based on Clcn3 (Mmu)
- cln3 (ceroid-lipofuscinosis, neuronal 3): implicated via orthology, IEA based on CLN3 (Hsa), Cln3 (Mmu), YHC3 (Sce), cln3 (Dre)
- sbds (SBDS ribosome assembly guanine nucleotide exchange factor): implicated via orthology, IEA based on SDO1 (Sce)
